# omega-chloroacetophenone

Organism: Homo sapiens
Source: Probes & Drugs

Targets (9):
- RORC (RAR related orphan receptor C): biochemical pActivity 4.92
- ALDH1A1 (aldehyde dehydrogenase 1 family member A1): biochemical pActivity 7.1
- GSK3B (glycogen synthase kinase 3 beta): covalent; biochemical pActivity 4.3
- PTPN1 (protein tyrosine phosphatase non-receptor type 1): covalent
- CTSB (cathepsin B): covalent
- LEF: biochemical pActivity 4.9
- REP: biochemical pActivity 6.72
- HIF1A (hypoxia inducible factor 1 subunit alpha): biochemical pActivity 4.5
- TRPA1 (transient receptor potential cation channel subfamily A member 1): activator; biochemical pActivity 6.6; cellular pActivity 7.52
